microRNA set: GO0060732 positive regulation of inositol phosphate biosynthetic process
Species: Mus musculus
Database: miEAA, miRWalk GO mature

microRNAs (6):
- mmu-miR-17-5p
- mmu-miR-19b-3p
- mmu-miR-24-3p
- mmu-miR-301b-3p
- mmu-miR-324-3p
- mmu-miR-9-5p
